NOP56
Homo sapiens, miEAA, NPInter mature

microRNAs (37):
- hsa-miR-100-3p
- hsa-miR-1202
- hsa-miR-1226-3p
- hsa-miR-1256
- hsa-miR-1266-5p
- hsa-miR-1285-3p
- hsa-miR-181b-3p
- hsa-miR-184
- hsa-miR-200b-3p
- hsa-miR-200c-3p
- hsa-miR-221-3p
- hsa-miR-2909
- hsa-miR-31-3p
- hsa-miR-31-5p
- hsa-miR-3189-3p
- hsa-miR-346
- hsa-miR-361-3p
- hsa-miR-376a-5p
- hsa-miR-412-3p
- hsa-miR-4262
- hsa-miR-4267
- hsa-miR-429
- hsa-miR-432-3p
- hsa-miR-452-3p
- hsa-miR-505-3p
- hsa-miR-548q
- hsa-miR-577
- hsa-miR-595
- hsa-miR-612
- hsa-miR-623
- hsa-miR-637
- hsa-miR-655-3p
- hsa-miR-670-3p
- hsa-miR-760
- hsa-miR-892b
- hsa-miR-99a-3p
- hsa-miR-99b-3p
